Kinase: CHEK2 (checkpoint kinase 2)
Organism: Homo sapiens
Source: KEA3, HIPPIE library
Content: binding partners from HIPPIE

Interacting proteins (152):
TLR3, CDC25C, LYPD3, FOXK2, HNRNPAB, MDM2, MRC1, POLR2L, RAD50, EIF3A, SIRT1, ASF1A, RHOBTB2, LRRC8A, BUB3, SFPQ, PLK3, SRPK2, MUS81, PML, MDC1, PPP2R5D, PCBP1, HMGN1, CKAP4,
ITIH5, MCM3, KLK7, FOXM1, RB1, FLNB, SRPK1, BAALC, CSNK2A2, RBM25, STMN1, PPM1D, PAICS, PSMC3IP, PPP2R5C, TSSK1A, CDH13, SMC2, NR4A1, PPM1G, MDM4, SMC4, BEX1, NFKB1, SYNCRIP,
SF3B2, SMC1A, PRKDC, SMC3, PRPF40A, CSNK2A1, NSD3, HNRNPK, APP, CYP17A1, PRMT2, ILKAP, CUL4A, TP53, LATS2, DIRAS3, UBE2O, CHEK2, BRCA2, TEX264, MCM7, CDK11A, PRDM14, MYC, STAT1,
AATF, UBE2M, PER3, ARHGAP1, NBN, EEF1G, SIAH2, ERCC6, SF3B1, BRCA1, CCNB1, FOXK1, TP53BP1, RAD9A, UBR4, GTF2I, MCM5, KLK9, UBR5, PPP2R1A, XRCC5, USP7, STRAP, TPR, LMNB1,
FBXO22, MYBBP1A, RCHY1, PKM, RNF20, VHL, GINS2, ATR, PPP2R5A, CCL5, PPP2R5E, EFTUD2, GNAS, CUL1, ATM, ST14, PPP2CA, TRIM28, NONO, E2F1, FOS, SF3B3, CDC25A, ENO1, SLC25A6,
IL24, PPP2R2B, CDC25B, HOXC6, XRCC1, HNRNPU, TARDBP, FARSA, SINHCAF, AP1B1, PLK1, DBF4, PPP2R2A, DHX9, KPNB1, RNF8, ELAVL1, MSH2, PCBP2, MAPK3, PSME3, PUF60, PPP2R5B, MAPK1, KAT2B,
DAPK3, FKBP4
